Organism: Homo sapiens
Source: Harmonizome dataset TISSUES Experimental Tissue Protein Expression Evidence Scores
Set type: tissue
Association: protein-tissue associations by integrating evidence from experimental studies
Measurement: association by data aggregation

Genes (1347):
CIBAR1, DDI1, GOLGB1, NRIP1, VPS26C, HSPG2, FLNA, APOB, PRPF8, TXNL4A, EIF3A, GCN1, FLNB, FLNC, ITIH1, VCL, UTRN, NKTR, GCC1, GPI, KTN1, NHERF4, NCF1, PAICS, NFE2L1,
RNF17, AHNAK, CLTC, AHNAK2, ENO1, MAP1B, MGA, TUBA1B, EEF1A1, CCNI2, DCC, RFPL4A, TPI1, RPL7A, IFNB1, HLA-DQA1, IGF2, RPS20, PGK1, CKAP5, EEF1G, RPL8, RPL9, RPL6, RPL4,
RPL3, IGHG1, EPRS1, RB1, KNL1, RACK1, FTH1, TNXB, TNXA, TUBB, MYF5, MYF6, MYOD1, KRT8, LGALS3BP, KRT18, HSPB1, HDLBP, TRIM28, ATP5MF, ACTB, UBC, PKM, PARP1, UBR4,
EIF3K, EIF3L, ANXA2, SPINT2, MDN1, CENPE, NDUFB4, HARBI1, RAD50, MYL6, GRN, ATP1A1, VCP, RPS3A, SMC1A, RGPD2, RGPD1, RGPD8, CD74, GAPDH, RPL38, FCGRT, ARHGEF12, CCT3, HMGA1,
RPL13A, LRPPRC, MARCHF8, SQSTM1, CLU, ACTG1, QARS, ATP11A, COQ10A, MRPL41, RPL41, ENAM, ALB, BCAR1, LDHA, LDHB, ATP6V0E1, OVGP1, RPS10, RPS16, PTPRU, IRF7, DHCR24, VIM, COL1A1,
GKAP1, COL6A3, HSP90AB1, CYB561, STXBP1, RPL14, RPL17, RPL10, RPL11, MYOG, TUBB2A, C3, ITPR3, LAMA1, LAMA2, LAMA3, LAMA5, LY6E, HSP90AA1, HSPA8, RPS4X, RPS6, RPS3, RPS2, RPS9,
RPSA, RPL28, TPT1, CD300LF, RPL10A, ALDOA, FBL, IGF2R, ERGIC3, CALM2, RPL12, RPL18A, GBX2, LAMB3, LAMB2, LAMB4, TIMP1, NUCKS1, XRCC5, XRCC6, FTL, HLA-B, KLHL17, TUBA1C, CALR,
DHX29, PABIR3, DCN, HSPA4L, H1-4, STIP1, FBN1, UBA52, HNRNPA1, HSPD1, CTSB, UBA1, NACA, CNBP, PLD3, DOCK7, RPSA2, PPIA, TF, TG, ITGB5, ABCB6, AARS1, EGR1, DNASE1L1,
SNORD1C, COL1A2, PCM1, RPL37A, AP2B1, FOS, FOXRED2, RPS24, RPS25, RPS28, RPS29, TMBIM6, DRD4, GLG1, TMSB4X, CKAP2, ITSN1, HNRNPM, EEA1, EEF1D, RPL5, SCD, RPL7, WFDC2, LAPTM4A,
TP53BP1, PRKCSH, MT2A, COL18A1, PTTG1IP, DHX9, B2M, PSAP, IGFBP2, IGFBP3, H3-3B, ATP5F1A, LMNA, KRT7, MBOAT7, LMNB2, LMNB1, ATP5F1B, KRT19, FUS, IGHV1-69, FOSB, ACLY, TMSB10, HLA-C,
JUN, UBB, NONO, EIF3C, BTF3, EIF3CL, PYGB, PFN1, COPB1, APOA5, SPARC, AMPD2, RHOA, SET, SUGP2, IGHA1, RPL37, RPL31, UGGT1, P4HB, FBN2, IGLC1, PEG3, TCEAL4, HSP90B1,
KRT75, GNAS, SLC35B2, CFAP100, HMGN2, EFTUD2, SHISA5, TPM1, RPL32, RPL30, RPL23A, BSG, IARS1, CSE1L, CAD, CCT7, SSTR4, RPL27A, PGAM1, EIF5B, FDPS, YLPM1, LARS1, RPLP2, RPLP0,
MT-ATP8, AADACL2, PSMC4, LAMC3, LAMC1, PDLIM4, TM4SF1, SLC25A3, PDIA4, CROCC, TXNDC5, JUNB, H2AC11, DDB1, PRPF31, NPM1, SERP1, PTMAP7, IMPDH2, ADAMTS1, CFL1, SERPINH1, UQCRC1, SRSF2, SF3B3,
NUCLEOLIN, PPP1R15B, EEF2, IFITM2, MTHFD1, RPS11, RPS17, RPS14, RPS19, RPS18, EIF4A1, EIF4A2, CLDN4, RDX, AP2M1, AGL, SMARCA5, SLF2, MIR1244-1, RPL15, RPL13, RPL18, RPL19, TOP3A, MORF4L2,
NSF, NUP205, SMCHD1, TPTE, MYH11, FAU, MYOF, CNOT1, MYO6, TUBB2B, PABPC1, ORC1, COPA, COPE, RPS27A, LAMA4, THBS1, HSPA4, FOXC1, ZNF600, TMSB4XP4, SLC25A6, RPS5, RPS8, RPL29,
RPL26, RPL21, SF3B1, DUSP1, TMLHE, RIC1, PEA15, APLP2, CEP85L, PRRC2C, SND1, USP1, USP7, ITGAV, CRTAP, CFH, CFB, ABCE1, CALM3, RPL36AL, TAGLN, PDK4, NPC2, RAB3GAP2, BTG2,
PSMB4, PSMB1, COL14A1, MTCH1, NBL1, ANKFY1, MCL1, BCLAF1, EPB41L2, PCNP, PLTP, VPS28, MPHOSPH8, MGP, SAMD4B, RSRC2, C4B, KCNA5, OPTN, ACACA, NUP188, SPATA17, HLA-A, BEX3, ACTN4,
EZR, ABLIM1, GDI2, TRMT112, INSL3, SNRPD2, PC, USP9X, USP9Y, KCTD12, H6PD, TUBA1A, STOM, SSRP1, PSMD12, NFYC, PAM, FLRT2, ARCN1, TLE5, LYPD1, CD24, LSM4, TMEM242, SMARCC2,
BLOC1S1, SLC38A2, YBX1, YBX3, NID2, NID1, HNRNPA0, CTSD, UBA6, UBA2, GLUL, PNLIP, NFKBID, FERMT2, SYNGR2, KLHDC8A, USP14, FXR1, TSPYL1, TSPYL2, NDE1, NRP2, GSTA2, SYNPO2, DMRT3,
YWHAQ, YWHAH, YWHAB, YWHAE, ROCK1, MORN4, PPIG, PPIB, LLPH, NAA50, CFDP1, RBM25, SRSF11, ITGB1, ITGB4, RAN, FGA, FGB, HNRNPR, HNRNPL, VSTM4, GADD45B, HERC5, TEAD3, PTPN23,
MYCBP2, UBTF, ZNF595, SSB, ZNF331, ENO2, DYNLL1, EGR3, OBSL1, SFRP4, COL6A1, COL6A2, TCEAL9, MORF4, RTRAF, DNPEP, NSA2, EMILIN3, EMILIN1, DDX24, ZCCHC17, PHF3, CHERP, UPF1, AEBP1,
LTA4H, MS4A2, ZNF141, ZNF146, SOD2, SOD1, ISLR, NUP155, ANP32B, NEDD8, COX6C, NUPR1, OGT, GDF5-AS1, RPS26, RPS27, RPS23, RPS21, ATRX, PREP, NBAS, TMBIM1, WDR1, COX6A1, MAB21L3,
PEBP1, ZFHX2, CBX6, PFKL, SSR2, HM13, CDH11, NIPBL, OS9, TMED2, HNRNPU, HNRNPK, FASN, HNRNPC, HNRNPD, CD59, H4C5, GART, GARS1, SERINC1, SERINC3, OAZ1, URI1, ACO2, OLFML3,
PDXDC1, JAK1, ACO1, ITM2B, KLF4, KLF2, RARS1, SYF2, MTREX, LCN2, RTBDN, EDF1, NUP214, NUP210, ECH1, NOP53, DHX15, HSPA1A, PTGIS, PTGIR, CNOT12, LAPTM4B, ESYT2, PRSS1, FHL2,
PIH1D1, S100A11, S100A10, SERPINB11, SYNE3, UBL5, SV2A, MYBBP1A, PSMD1, PSMD3, PSMD2, HDAC2, CEBPB, CTNNA1, CTNNA2, ATIC, RSL1D1, STT3B, PLAA, ZNF708, ZC3H13, DHX8, GRINA, NUP93, FYCO1,
DPT, PNN, APP, IGFBP7, IGFBP4, IGFBP5, TXNIP, CLIC1, SBDS, AP2A1, BRD7, BRD2, VIL1, ASAP1, SRRM2, DYNC1LI1, PRKACG, NUP160, MFGE8, H3-3A, RAP1B, LDLR, SULF2, LRRC47, CITED2,
MARCKS, KRT4, SPTBN1, SAMHD1, CRABP2, H2AX, UBE2D3, APOE, NEK9, G0S2, CCDC3, NSD1, HP, ACADVL, CAV1, APPL1, DES, DEK, ATP5PF, ATP5ME, ATP5PD, ATP5PO, ATP5F1D, CLPS, NHERF1,
SLC40A1, KRT10, MIA3, CMTM2, CMTM1, ALDH1L2, SMARCE1, CLK1, SPATA33, MTOR, SNHG12, CSPG4, PEDS1, TAF7, TAF3, PDCD7, PDCD4, TCF21, ARFGEF2, PDCD11, PRNP, ACTR1A, PRPF6, PDGFRB, PDGFRA,
AGRN, PPDPF, BAG6, MYL12B, NAP1L1, KANK2, EPB41L4A-AS1, CANX, USO1, ANKRD36, TBCD, TBCA, ENDOD1, SKP1, CRYBG3, SEC11A, ABCA10, ADIRF, AHCY, TIMP2, DDX5, SLC7A2, HLA-E, IPO5, NRBP1,
NME2P1, PLOD1, SF1, DDX39B, PLXND1, NOP56, MMP2, PPFIBP1, CTNND1, ZNF532, NPAS2, FSTL1, FGF17, DAZAP2, OR56B4, H3-4, ATP6V0C, LAMP1, EIF3D, EIF3G, CD81, BNIP3L, AFG3L2, PTBP1, CGN,
ARL6IP1, LONP1, NUP133, PRKAR1A, TKT, MSLN, CFAP97D1, SVIL, UQCRB, PSMA7, SLC34A2, CCNI, GSTP1, SDHA, CAPZB, TOMM7, SKIC3, HMGB1, EIF3H, EIF3I, EIF3M, EIF3B, EIF3E, EIF3F, COL12A1,
ANXA1, ANXA5, ANXA6, PYGL, PFAS, PGM1, CDC20, RPL35A, PPP1R12A, BCAP31, VPS35, TNS2, CALD1, SYMPK, RARRES2, PXDN, NPEPPS, RAB7A, EFEMP1, HNRNPH1, HNRNPH3, HNRNPUL2, HNRNPUL1, HOXD11, KIF11,
ZFP36, COPB2, GPD2, NEFH, NRGN, EIF4EBP2, EEF1B2, XPO5, XPO7, CIRBP, DBI, AFP, PRDX2, PRDX1, SEC16A, CSNK2B, ALDH1A1, CD22, CEBPD, FXYD6, RBP1, RCN1, RHOC, RHOB, SMC4,
NPR3, POLR1B, SPDEF, NR2F1, NR2F2, HSPE1, EIF2S3, SNAI2, ENG, CYP17A1, IGHA2, FARSB, TLN1, RNASE1, CCDC80, TOMM20, ECPAS, SDC2, SNRNP70, EXOC4, DHX30, NR4A2, NR4A1, NDUFB8, RBM39,
ECHDC2, CYBRD1, GABARAP, ABCA6, ABCA5, SPON1, TNFSF4, MYL7, MYL5, MYL9, SPTB, SURF4, ATP5MC2, TCEAL3, TCEAL2, TCEAL1, CAND2, CAND1, ASS1, ATP2A2, DPYSL2, DPYSL3, HLA-DPA1, RAC1, DNAJA1,
MRC1, TSHZ2, LGALS3, LGALS1, ZFAND5, CHD2, CAP1, ZFP36L1, ZFP36L2, REPIN1, IL6ST, RRP12, CMTR1, HLA-DRB1, HLA-DRB4, FN1, U2SURP, PTK7, FST, UBE2I, MSI2, C1S, C1R, EIF1, S100A6,
SINHCAF, GNG11, LUM, IFI6, TFRC, YY1, COPG2, COPG1, SMS, MAGED1, MAGED2, NDUFV2, PFDN5, DDOST, CRIP2, PLP2, CPSF1, MDM2, CD63, AOX1, G6PD, SERPINF1, SREBF2, SREBF1, GANAB,
RAB2A, ARRDC3, TNS1, TPM4, TPM3, TPM2, CCT6A, PNRC1, PNRC2, TMEM74, SLC3A2, FSCN1, VARS1, TDRD6, EIF4G2, EIF4G1, OBSCN-AS1, TACC2, ADRM1, RPL39, RPL36, RPL34, RPL35, ATF4, CTNNAL1,
SNRNP25, BHLHE40, GFPT1, GFPT2, HERPUD1, TSC22D1, TSC22D3, PPP1R8, FGFR1, UBE2H, EIF6, HAUS3, TNFAIP3, TOMM70, MARCKSL1, PSIP1, RBM6, RBM5, RBM4, RBMX, OGN, FBLN1, ALYREF, HSPH1, YWHAZ,
PLXNB2, MFAP4, MFAP1, CCT8, CCT2, CCT4, CCT5, CTNNB1, ATN1, TOB1, ATP1B3, ATP1B1, SNX3, KHSRP, CNN1, CNN2, APEX1, RPP38, HEXIM1, MSN, AQR, PNISR, LILRB5, NUDT4, COL16A1,
EPHX1, RPLP1, HIF1A, PJA2, PAX8, CCN2, HADHA, SS18, IGKV1-5, PHB2, LUC7L3, LUC7L2, MATR3, FRMD8, THRAP3, GSTM2, GSTM5, MCM6, MCM5, MCM2, SART1, WTAP, ZBTB47, PPP1R10, GBF1,
MDH2, MDH1, AKT1, KRT28, KRT24, KRT25, PNMA1, SRP14, DPEP1, SERPINE1, PDLIM3, CAPNS1, KPNB1, IER2, RAMAC, FILIP1L, NOXO1, RAB13, PCDHB6, SON, EHD1, FAM120A2P, GLUD2, PDIA6, PDIA3,
MUC2, ZEB2, SPMIP2, FIP1L1, DDX42, PRMT5, NANOS1, JUND, CD14, PLCG1, HEATR1, LMAN2, ACTG2, SNORA29, ZNF207, IDH1, RPS15A, SIK1, IFITM3, CUTA, IFITM1, HTT, AKAP12, JAG1, LCE1D,
JTB, SUPT6H, ZNF503, CUL4B, SEPTIN9, SEPTIN7, SEPTIN2, YARS1, ALDH7A1, SARAF, KDELR1, ST13, CSRP1, ATP6V1A, CYB5R3, CD99, SOX4, INHBB, BAZ1B, PTMS, TRAP1, CRYAB, ELF3, FOLR1, COX4I1,
KHDRBS1, TMEM14B, SMOC2, TUFM, NDRG1, NDRG2, SRSF5, SRSF4, SRSF6, CLNS1A, EIF2AK1, PIGB, PUF60, NHP2, ATP5MG, ARHGDIA, HBA2, ZNF91, MED13L, RPL36A, PPP1R15A, KLF10, NDUFS1, NDUFS5, NDUFS7,
GASK1B, CLTA, CPNE1, SNRPN, SNRPB, DDX46, ATP13A1, ARFGAP1, U2AF1, ZNF431, RTCB, RBBP7, RBBP4, CAPN10, COX7C, MPRIP, THUMPD1, PTGFRN, GNAI2, PCDHB14, RPS13, RPS12, RPS15, RRAGA, PTPRS,
PWWP3B, LTBP4, LTBP3, LTBP2, STAR, MRFAP1, PARK7, PPP4R1L, FOSL2, MEG3, CSDE1, ARF3, ARF1, AASS, CLIP3, SMARCA1, SMARCA2, SMARCA4, CKB, CUL1, CUL2, ANXA11, PTP4A1, PTP4A2, PA2G4,
POLR2A, POLR2B, WASHC1, SUMO2, ZIC3, ING2, SGK1, ZNF638, HLA-DRA, VAT1, TACSTD2, FARP1, STXBP5, CDK4, CDK9, KCNAB1, SAT1, RB1CC1, CENPC, SYVN1, CYP11A1, PPP2R1A, PGD, MIF, HSPB6,
ADAR, SF3A1, GREB1, RNPEP, RANBP6, RANBP1, RANBP2, PODXL, SLC9A2, C12orf57, A2M, HNRNPA2B1, PCBP2, PCBP1, C1QL3, ZNF254, SART3, PRR13, TRIR, MARS1, SPARCL1, LENG8, GABARAPL3, TAGLN2, CLSTN1,
GSN, PABPC3, PABPC4, ID2, SAA1, PHLDB1, POR, MON1A, PPM1G, C7, C5, CP, NFKBIA, PPP1CB, SRP9, ZYX, NUCB1, SOCS3, ARPC3, ARPC2, ITPR2, ITPR1, PGRMC1, DDX17, ZNF121,
TRIP12, MSH2, MSH6, H2AC21, RESF1, SFPQ, PALLD, RBPMS, CFAP52, HCFC2, POP4, SMC2, PTK2B, MCM3, PCMTD1, TUBA4A, PCCA, KIFAP3, CST3, ATP6V1G2, DDX3X, PRDM6, MRC2, MYC, RTL8C,
PRPF38B, GATA6, GATA4, ABCA8, ABCA9, TAF10, TAF15, MDK, NDUFV1, DYNLRB1, CCN1, ABO, BST2, SERPING1, RASD1, DSTN, HSPA5, HNRNPDL, RPN1, RPN2, TMEM43, KIF5A, KIF5B, IARS2, USP47,
RPS7, RPL24, RPL27, RPL23, RPL22, TPP2, ABCC11, COMMD6, COL3A1, SLC1A5, CCNL1, NOMO2, NOMO3, SLC2A1, SF3B2, ADD1, IK, NDUFB10, STMN1, BCAM, UFL1, SEMA4A, SUMO3, ACTA2, HTRA1,
SPCS2, MGAT4B, LDB1, LIN9, HRNR, MYH9, WDR83OS, CAPN1, CLDN11, FKBP4, GPX4, YIPF3, SPTAN1, YPEL5, MDC1, EIF4H, EIF4B, BGN, MYO5B, STAT3, HTATSF1, ATRN

Gene list: ovary
One of the typically paired essential female reproductive organs that produce eggs and in vertebrates female sex hormones. (BRENDA Tissue and Enzyme Source Ontology, BTO_0000975)
